Human papillomavirus type 39 E7 (gene: E7)
Homo sapiens, Enrichr library Virus-Host PPI P-HIPSTer 2020

Set type: human proteins that interact, or are predicted to interact, with a virus or viral protein
Resource: http://phipster.org/

Genes (26):
- ARHGEF4 (Rho guanine nucleotide exchange factor 4)
- BRCA1 (BRCA1 DNA repair associated)
- CCNB1 (cyclin B1)
- DPPA5 (developmental pluripotency associated 5)
- EGFR (epidermal growth factor receptor)
- ELAVL1 (ELAV like RNA binding protein 1)
- FN1 (fibronectin 1)
- GRB2 (growth factor receptor bound protein 2)
- HSPA5 (heat shock protein family A (Hsp70) member 5)
- ITGA4 (integrin subunit alpha 4)
- MSN (moesin)
- PCBP2 (poly(rC) binding protein 2)
- RAD23B (RAD23 nucleotide excision repair protein B)
- RB1 (RB transcriptional corepressor 1)
- RBL1 (RB transcriptional corepressor like 1)
- RBL2 (RB transcriptional corepressor like 2)
- SMAD3 (SMAD family member 3)
- SQSTM1 (sequestosome 1)
- SRC (SRC proto-oncogene, non-receptor tyrosine kinase)
- SUMO1 (small ubiquitin like modifier 1)
- SUMO2 (small ubiquitin like modifier 2)
- TARS1 (threonyl-tRNA synthetase 1)
- UBC (ubiquitin C)
- UBD (ubiquitin like modifier D)
- VARS1 (valyl-tRNA synthetase 1)
- VCAM1 (vascular cell adhesion molecule 1)
